GO term: intronic transcription regulatory region sequence-specific DNA binding
Species: Sus scrofa
Database: Gene Ontology annotations
Description: Binding to an intronic DNA sequence that regulates the transcription of the transcript it is contained within.
Identifier: GO:0001161
Parent terms: is a transcription cis-regulatory region binding
Child terms with annotated genes: RNA polymerase II intronic transcription regulatory region sequence-specific DNA binding (9)
Aspect: molecular function
Evidence codes: IEA electronic annotation

Genes annotated directly (1):
- NKX2-1 (NK2 homeobox 1): enables, IEA

Further genes annotated to more specific terms (9):
- HSF1 (heat shock transcription factor 1)
- HSF2 (heat shock transcription factor 2)
- NCOA2 (nuclear receptor coactivator 2)
- POU5F1 (POU class 5 homeobox 1)
- RXRA (retinoid X receptor alpha)
- SMYD3 (SET and MYND domain containing 3)
- VAX1 (ventral anterior homeobox 1)
- VAX2 (ventral anterior homeobox 2)
- ZC3H8 (zinc finger CCCH-type containing 8)
